phosphoadenylyl-sulfate reductase (thioredoxin) activity
Aspergillus nidulans FGSC A4, Gene Ontology annotations

Catalysis of the reaction: adenosine 3',5'-diphosphate + H+ + sulfite + thioredoxin disulfide = 3'-phospho-5'-adenylyl sulfate + thioredoxin. Thioredoxin disulfide is the oxidized form of thioredoxin; 3'-phosphoadenosine 5'-phosphosulfate is also known as PAPS.

Identifier: GO:0004604
Synonyms: phosphoadenylyl-sulphate reductase (thioredoxin) activity
Parent terms: is a oxidoreductase activity, acting on a sulfur group of donors, disulfide as acceptor
Aspect: molecular function
Evidence codes: IBA biological aspect of ancestor; IEA electronic annotation; IMP mutant phenotype; ISA sequence alignment

Genes annotated directly (1):
- sA: enables, IMP PMID:5671427; IBA; IEA; ISA PMID:7770049
